SNHG1 (small nucleolar RNA host gene 1)
Homo sapiens, LncTarD

Positively regulated targets (40):
- GSK3B (glycogen synthase kinase 3 beta): Parkinson's disease, ceRNA(miR-15b-5p), cytotoxicity(+); PMID 30302821
- HOXC8 (homeobox C8): Esophagus squamous cell carcinoma, ceRNA(miR-204), cancer progression(+);cell invasion(+);cell migration(+);apoptosis process(-); PMID 32158227
- DCLK1 (doublecortin like kinase 1): Gastric cancer, ceRNA(miR-15b), epithelial to mesenchymal transition(+); PMID 32423385
- NOB1 (NIN1 (RPN12) binding protein 1 homolog): Osteosarcoma, ceRNA(miR-326), tumorigenesis(+);cell growth(+);cell migration(+);cell invasion(+); PMID 29115574
- MYC (MYC proto-oncogene, bHLH transcription factor): Colorectal cancer, cell proliferation(+);tumorigenesis(+);WNT/beta-catenin signaling pathway(+); Myocardial infarction, transcriptional regulation, cell proliferation(+); PMID 29441936, 34646377
- VEGFA (vascular endothelial growth factor A): Cancer, ceRNA(miR-195-5), cell migration(-);cell proliferation(-); Ischemic stroke, apoptosis process(+); PMID 34712495, 30414401
- MAPK6 (mitogen-activated protein kinase 6): Atherosclerosis, ceRNA(miR-196a), cell proliferation(+);cell migration(+);angiogenesis(+); PMID 32297149
- CDC42 (cell division cycle 42): Esophageal cancer, ceRNA(miR-195), cell proliferation(+);cell migration(+);cell invasion(+); PMID 34771549
- RAB11A (RAB11A, member RAS oncogene family): Pituitary cancer, ceRNA(miR-302;miR-372;miR-373;miR-520), cancer progression(+); PMID 30048990
- SOCS2 (suppressor of cytokine signaling 2): Gastric cancer, cell migration(-);cell invasion(-); PMID 34179518
- TCF7 (transcription factor 7): Colorectal cancer, cell proliferation(+);tumorigenesis(+);WNT/beta-catenin signaling pathway(+); PMID 29441936
- WNT2B (Wnt family member 2B): Osteosarcoma, ceRNA(miR-577), cancer progression(+); PMID 29108989
- SOX9 (SRY-box transcription factor 9): Non-small cell lung cancer, ceRNA(miR-101-3p), WNT/beta-catenin signaling pathway(+);cancer progression(+); PMID 28147312
- CDH1 (cadherin 1): Esophagus squamous cell carcinoma, cell proliferation(+);cell invasion(+);epithelial to mesenchymal transition(+); PMID 29081407
- PDCD4 (programmed cell death 4): Hepatocellular carcinoma, ceRNA(miR-195-5p), cell proliferation(+);cell migration(+); PMID 31330233
- PHLDA1 (pleckstrin homology like domain family A member 1): Malignant glioma, ceRNA(miR-194), cell proliferation(+);cell invasion(+);cell migration(+);angiogenesis(+);tumorigenesis(+); PMID 31189920
- TERT (telomerase reverse transcriptase): Breast cancer, ceRNA(miR-18b-5p), prognosis(-); Breast cancer, ceRNA(miR-18b-5p), cell proliferation(+);cell invasion(+);prognosis; PMID 34465388
- FTMT (ferritin mitochondrial): Malignant glioma, ceRNA(miR-9-5p), cell proliferation(+);angiogenesis(+);apoptosis process(-);tumorigenesis(+); PMID 32858123
- PLK4 (polo like kinase 4): Neuroblastoma, ceRNA(miR-338-3p), tumorigenesis(+); PMID 31696485
- MIA3 (MIA SH3 domain ER export factor 3): Ischemic stroke, ceRNA(miR-338), cell injury(-); PMID 30414401
- SIAH1 (siah E3 ubiquitin protein ligase 1): Parkinson's disease, ceRNA(miR-15b-5p), apoptosis process(-);cytotoxicity(+); PMID 29217406
- SP1 (Sp1 transcription factor): Papillary thyroid carcinoma, ceRNA(miR-199a-5p), cell growth(+);cell proliferation(+);cell invasion(+); Silicosis, ceRNA(miR-326), cell migration(+);cell invasion(+);fibrotic(+); PMID 31791587, 34741930
- MAPK1 (mitogen-activated protein kinase 1): Parkinson's disease, ceRNA(miR-125b-5p), apoptosis process(+);inflammatory response(+); PMID 33911864
- ADAM10 (ADAM metallopeptidase domain 10): Gastric cancer, ceRNA(miR-140), cell growth(+);cell migration(+); PMID 30391432
- BCL2 (BCL2 apoptosis regulator): Ischemic stroke, apoptosis process(+); PMID 30414401
- IDO1 (indoleamine 2,3-dioxygenase 1): Breast cancer, ceRNA(miR-448), cell differentiation(+);immune evasion(+); PMID 29886172
- miR-448: Breast cancer, transcriptional regulation, cell differentiation(+);immune evasion(+); PMID 29886172
- MTDH (metadherin): Non-small cell lung cancer, ceRNA(miR-145-5p), cancer progression(+); PMID 29466052
- CDK7 (cyclin dependent kinase 7): Prostate cancer, ceRNA(miR-199a-3p), cell proliferation(+); PMID 28400279
- TGFBR2 (transforming growth factor beta receptor 2): Pituitary cancer, ceRNA(miR-302;miR-372;miR-373;miR-520), cancer progression(+); PMID 30048990
- CST3 (cystatin C): Esophageal cancer, ceRNA(miR-338), cell proliferation(+); PMID 28423738
- MIR137 (microRNA 137): Renal cell carcinoma, tumorigenesis(+); PMID 29874202
- YAP1 (Yes1 associated transcriptional regulator): Laryngeal squamous cell carcinoma, ceRNA(miR-375), cell growth(+);cell metastasis(+); PMID 30323965
- RICTOR (RPTOR independent companion of MTOR complex 2): Colorectal cancer, ceRNA(miR-137), cell proliferation(+);cell migration(+); PMID 31469189
- UBE2C (ubiquitin conjugating enzyme E2 C): Non-small cell lung cancer, ceRNA(miR-140-3p), prognosis;chemosensitivity(+);cell invasion(+); PMID 34858987
- ZEB1 (zinc finger E-box binding homeobox 1): Lung squamous cell carcinoma, cell migration(+);cell invasion(+); PMID 28415044
- miR-488-5p: Acute myeloid leukemia, sponge, cell proliferation(-);cell cycle(-); PMID 31298340
- Cyclin D1: Pancreatic cancer, ceRNA(miR-195), cell proliferation(+);tumor growth(+);cell cycle(+); PMID 31933880
- TLR4 (toll like receptor 4): Cholangiocarcinoma, ceRNA(miR-140), cell proliferation(+);cell invasion(+); PMID 30764893
- LMO4 (LIM domain only 4): Breast cancer, ceRNA(miR-573), cell migration(+);cancer progression(+); PMID 32323846

Negatively regulated targets (22):
- ADAMTs: Osteoarthritis, ceRNA(miR-16-5p), NF-kB signaling pathway(-);p38/MAPK signaling pathway(-); PMID 31383786
- BAX (BCL2 associated X, apoptosis regulator): Ischemic stroke, apoptosis process(+); PMID 30414401
- Caspase3: Ischemic stroke, apoptosis process(+); PMID 30414401
- CCND2 (cyclin D2): Colorectal cancer, ceRNA(miR-154-5p), cell growth(+); PMID 30266084
- CDH2 (cadherin 2): Esophagus squamous cell carcinoma, cell proliferation(+);cell invasion(+);epithelial to mesenchymal transition(+); PMID 29081407
- CDKN1A (cyclin dependent kinase inhibitor 1A): Cholangiocarcinoma, epigenetic regulation, cell proliferation(+);cell migration(+); PMID 29970899
- CDKN2B (cyclin dependent kinase inhibitor 2B): Colorectal cancer, histone modification, cell growth(+); PMID 30266084
- HES1 (hes family bHLH transcription factor 1): Laryngeal carcinoma, cell proliferation(+); PMID 31378897
- HES2 (hes family bHLH transcription factor 2): Esophagus squamous cell carcinoma, cell proliferation(+);cell invasion(+);epithelial to mesenchymal transition(+); PMID 29081407
- hsa-miR-197-3p: Multiple sclerosis, cell proliferation(+); PMID 34956196
- KLF2 (KLF transcription factor 2): Colorectal cancer, histone modification, cell growth(+); PMID 30266084
- miR-101: Acute myeloid leukemia, sponge, cancer progression(+); PMID 31615767
- miR-140-5p: Non-small cell lung cancer, sponge, cell proliferation(+);cell migration(+);cell invasion(+);chemoresistance(+);tumor growth(+);WNT/beta-catenin signaling pathway(+); PMID 31288529
- miR-383-5p: Prostate cancer, sponge, cell proliferation(+);cell migration(+);cell invasion(+);apoptosis process(-); PMID 33470616
- MIR195 (microRNA 195): Hepatocellular carcinoma, sponge, cancer progression(+); PMID 27932778
- MIR424 (microRNA 424): Cerebral ischemia-reperfusion injury, sponge, apoptosis process(+);mitochondrial function(-); PMID 31900069
- MMPs: Osteoarthritis, ceRNA(miR-16-5p), NF-kB signaling pathway(-);p38/MAPK signaling pathway(-); PMID 31383786
- ROCK1 (Rho associated coiled-coil containing protein kinase 1): Osteosarcoma, ceRNA(miR-101-3p), PI3K/AKT signaling pathway(-);epithelial to mesenchymal transition(+);cell proliferation(+);cell migration(+);cell invasion(+); PMID 30592267
- STAT6 (signal transducer and activator of transcription 6): Breast cancer, phosphorylation, macrophage polarization(+);cell growth(+);cell metastasis(+); PMID 34618681
- TP53 (tumor protein p53): Hepatocellular carcinoma, tumorigenesis(+);prognosis(-); Liver cancer, interact with protein, cell proliferation(+);cell invasion(+);cancer progression(+); PMID 27133041, 31002127
- VIM (vimentin): Esophagus squamous cell carcinoma, cell proliferation(+);cell invasion(+);epithelial to mesenchymal transition(+); PMID 29081407
- XIAP (X-linked inhibitor of apoptosis): Myocardial injury, ceRNA(miR-181a-5p), cell viability(-); PMID 33941563

Targets reported both ways (4):
- DNMT1 (DNA methyltransferase 1): Gastric cancer, cell proliferation(+); Liver cancer, sponge, cell proliferation(+);cell invasion(+);cancer progression(+); PMID 28754593, 31002127
- miR-377-3p: Hepatocellular carcinoma, sponge, cell proliferation(+);cell migration(+);cell invasion(+);apoptosis process(-); Prostate cancer, cell growth(+);apoptosis process(+); PMID 32122143, 32077748
- NOTCH1 (notch receptor 1): Pancreatic cancer, cell proliferation(+);cell invasion(+);cell migration(+); Esophagus squamous cell carcinoma, cell proliferation(+);cell invasion(+);epithelial to mesenchymal transition(+); Gastric cancer, ceRNA(miR-15b), epithelial to mesenchymal transition(+); Laryngeal carcinoma, cell proliferation(+); Gastric cancer, cell proliferation(+);apoptosis process(-); PMID 30520072, 29081407, 32423385, 31378897, 32277646
- PTEN (phosphatase and tensin homolog): Parkinson's disease, ceRNA(miR-153-3p), cytotoxicity(+); Myocardial infarction, transcriptional regulation, PI3K/AKT signaling pathway(+);cell proliferation(+); PMID 31907031, 34646377

Targets, other relation (1):
- EZH2 (enhancer of zeste 2 polycomb repressive complex 2 subunit): Cholangiocarcinoma, interact with protein, cell proliferation(+);cell migration(+); Colorectal cancer, interact with protein, cell growth(+); PMID 29970899, 30266084
